Organism: Mus musculus
Source: Enrichr library MGI Mammalian Phenotype Level 4 2024
Set type: genes associated with a phenotype
Resource: http://www.informatics.jax.org/

Genes (12):
Tshr, Cbs, Ptgs1, Fshr, Arhgdia, Hoxa11, Fga, Prlr, Pgr, Cenpb, Fut2, Itgb3

Gene list: Abnormal Uterine Environment MP:0004014
